# dephospho-CoA kinase activity

Organism: Bos taurus
Source: Gene Ontology annotations
Aspect: molecular function
Evidence codes: IBA biological aspect of ancestor; IEA electronic annotation

Catalysis of the reaction: 3'-dephospho-CoA + ATP = ADP + CoA + 2 H+.

Genes annotated directly (2):
- COASY (Coenzyme A synthase): enables, IEA; IBA
- DCAKD (dephospho-CoA kinase domain containing): enables, IEA; IBA

Identifier: GO:0004140
Parent terms: is a kinase activity; is a phosphotransferase activity, alcohol group as acceptor
